Organism: Homo sapiens
Source: miEAA, miRWalk GO mature

microRNAs (14):
hsa-let-7d-5p, hsa-let-7f-5p, hsa-let-7g-5p, hsa-let-7i-5p, hsa-miR-1-3p, hsa-miR-100-5p, hsa-miR-122-5p, hsa-miR-1229-3p, hsa-miR-22-3p, hsa-miR-320a-3p, hsa-miR-335-5p, hsa-miR-33a-5p, hsa-miR-34a-5p, hsa-miR-98-5p

microRNA set: GO0002639 positive regulation of immunoglobulin production
